mitochondrial outer membrane permeabilization (GO:0097345)
Rattus norvegicus, miEAA, GO Annotations indirect mature

microRNAs (2):
- rno-miR-145-5p
- rno-miR-30e-5p
